Phenotype: increased histone acetylation during vegetative growth
Species: Schizosaccharomyces pombe
Database: PomBase single-locus phenotype annotations
Description: A cellular process phenotype observed in the vegetative growth phase of the life cycle in which histone acetylation occurs to a greater extent than normal.
Identifier: FYPO:0000332
Parent terms: is a abnormal histone acetylation during vegetative growth
Child terms with annotated genes: increased histone H3-K9 acetylation during vegetative growth (34); increased histone H3-K4 acetylation during vegetative growth (4); increased histone H4-K8 acetylation during vegetative growth (11); increased histone H4-K5 acetylation during vegetative growth (11); increased histone H3-K14 acetylation during vegetative growth (26); increased histone H4-K12 acetylation during vegetative growth (9); increased histone H4-K16 acetylation during vegetative growth (12); increased H3-K56 acetylation during vegetative growth (4)

Genes whose perturbation gives this phenotype (4):
- sir2 (histone deacetylase, Sirtuin family, NAD-dependent Sir2): sir2delta (deletion, Other) PMID:17446861
- hst2 (histone deacetylase, Sirtuin family, NAD-dependent Hst2): hst2delta (deletion, Other) PMID:17446861
- dbp7 (ATP-dependent RNA helicase Dbp7): dbp7delta (deletion, Chromatin immunoprecipitation experiment) PMID:42231506
- hst4 (histone deacetylase, Sirtuin family, NAD-dependent Hst4): hst4delta (deletion, Other) PMID:17446861

Further genes annotated to more specific terms (43):
- alp13 (Clr6 histone deacetylase complex, chromodomain subunit Alp13/Eaf3)
- asf1 (histone H3-H4 chaperone Asf1)
- atf1 (Atf-CREB family transcription factor Atf1)
- cay1 (cactin)
- cbp1 (ARS-binding protein Cbp1)
- cha4 (transcription factor Cha4)
- chp2 (heterochromatin (HP1) family chromodomain protein Chp2)
- clr1 (SHREC complex intermodule linker subunit Clr1)
- clr2 (SHREC complex subunit Clr2)
- clr3 (class 2 histone deacetylase Clr3)
- clr4 (histone lysine H3-K9 methyltransferase (Suv39) Clr4)
- clr6 (class 1 histone deacetylase Clr6)
- cph1 (Clr6 histone deacetylase-associated PHD protein-1 Cph1)
- dcr1 (dicer)
- dpb3 (DNA polymerase epsilon Dpb3)
- epe1 (Jmjc domain-containing protein Epe1)
- fft3 (protein Fft3)
- hat1 (histone acetyltransferase Hat1)
- hip1 (histone chaperone Hip1)
- hos2 (class 1 histone deacetylase Hos2)
- hrp1 (CENP-A chaperone, CHD family Hrp1)
- hrp3 (CHD family chromatin remodeller Hrp3)
- mcl1 (DNA polymerase alpha accessory factor Mcl1)
- mit1 (SHREC complex ATP-dependent chromatin remodeller Mit1)
- mst2 (histone acetyltransferase Mst2)
- nc-pho1 (ncRNA)
- nts1 (protein Nts1)
- pcr1 (DNA-binding transcription factor Pcr1)
- png2 (chromatin modification family protein Png2)
- pol1 (DNA-directed DNA polymerase alpha catalytic subunit POL1)
- prw1 (histone chaperone, Clr6 and Rpd3L complex subunit Prw1)
- pst1 (Clr6 I prime and Rpd3L histone deacetylase complex subunit Pst1)
- pst2 (Clr6 histone deacetylase complex subunit Pst2)
- rap1 (telomere-binding protein Rap1)
- rpb2 (DNA-directed RNA polymerase II subunit Rpb2)
- sde2 (splicing regulator Sde2)
- seb1 (poly(A)site selection protein Seb1)
- set1 (histone H3-K4 methyltransferase Set1)
- set2 (histone lysine H3-K36 methyltransferase Set2)
- SPOM_SPAC4H3.06 (uncharacterized protein)
- spt6 (transcription elongation factor Spt6)
- swi6 (heterochromatin (HP1) family chromodomain protein Swi6)
- tor1 (TORC2 serine/threonine protein kinase Tor1)
